nucleolar large rRNA transcription by RNA polymerase I
Homo sapiens, Gene Ontology annotations

The synthesis of the large ribosomal RNA (rRNA) transcript which encodes several rRNAs, e.g. in mammals 28S, 18S and 5.8S, from a nuclear DNA template transcribed by RNA polymerase I.

Identifier: GO:0042790
Synonyms: transcription of nuclear large rRNA transcript from RNA polymerase I promoter; transcription of nuclear rRNA large Pol I transcript; transcription of nucleolar large rRNA by RNA polymerase I
Parent terms: is a transcription by RNA polymerase I; is a rRNA transcription
Aspect: biological process
Evidence codes: IBA biological aspect of ancestor; IDA direct assay; NAS non-traceable author statement

Genes annotated directly (15):
- POLR2E (RNA polymerase II, I and III subunit E): involved in, NAS PMID:34887565
- POLR1E (RNA polymerase I subunit E): involved in, IDA PMID:24207024; NAS PMID:34887565
- TCOF1 (treacle ribosome biogenesis factor 1): involved in, IBA
- POLR1C (RNA polymerase I and III subunit C): involved in, NAS PMID:34887565
- POLR1D (RNA polymerase I and III subunit D): involved in, NAS PMID:34887565
- POLR2F (RNA polymerase II, I and III subunit F): involved in, NAS PMID:34887565
- POLR1B (RNA polymerase I subunit B): involved in, NAS PMID:34887565
- POLR1H (RNA polymerase I subunit H): involved in, NAS PMID:34887565
- POLR1A (RNA polymerase I subunit A): involved in, NAS PMID:34887565; IBA
- POLR1F (RNA polymerase I subunit F): involved in, NAS PMID:34887565
- TAF1B (TATA-box binding protein associated factor, RNA polymerase I subunit B): involved in, IBA
- POLR2H (RNA polymerase II, I and III subunit H): involved in, NAS PMID:34887565
- POLR1G (RNA polymerase I subunit G): involved in, NAS PMID:34887565
- POLR2L (RNA polymerase II, I and III subunit L): involved in, NAS PMID:34887565
- POLR2K (RNA polymerase II, I and III subunit K): involved in, NAS PMID:34887565

Complexes and other annotated entities (1):
- DNA-directed RNA polymerase I complex: involved in, NAS PMID:34887565
